AKAP8 (Homo sapiens): relations recorded in MSigDB transcription factor motif sets

AKAP8 has its expression controlled by NRF1; RUNX2; SP1; YY1.